GO term: cyclin A2-CDK2 complex
Species: Drosophila melanogaster
Database: Gene Ontology annotations
Description: A protein complex consisting of cyclin A2 and cyclin-dependent kinase 2 (CDK2). Cyclins are characterized by periodicity in protein abundance throughout the cell cycle. Cyclin-dependent kinases represent a family of serine/threonine protein kinases that become active upon binding to a cyclin regulatory partner.
Identifier: GO:0097124
Parent terms: is a cyclin-dependent protein kinase holoenzyme complex
Aspect: cellular component
Evidence codes: IBA biological aspect of ancestor

Genes annotated directly (1):
- CycA (Cyclin A): part of, IBA
